miR-455-3p.2 (seed UGCAGUC)
Homo sapiens, TargetScanHuman 8.0

Members: hsa-miR-455-3p.2 AUGCAGUCCAUGGGCAUAUACAC

Method: default predictions from seed matches in 3' UTRs; a lower score predicts stronger repression

Cumulative weighted context++ score -0.4 or lower (30):
ANP32A, ARL1, ARL5C, BBX, BCL7A, BHLHA9, BMPR1A, CCNJ, CLCN2, COL2A1, CPLX2, DIPK1A, ELK3, FILIP1L, GEMIN6, HIPK3, IGF2BP2, KLF6, KPNA1, MAN1A1, NGF, NHS, PALS2, PLEKHG7, PPP2CA,
RAB22A, RHOC, RYR2, SLC16A4, USP25

Score from -0.4 to -0.2 (99):
ABR, AC006486.1, ACTR1A, ADAMTS3, ADCY2, ADNP, AGAP10P, AGAP9, AGFG1, AL163636.6, ALKBH5, ALPL, AMFR, ANKIB1, ATXN7L1, BCORL1, BMPER, CAMK2B, CAPN6, CASP8, COL4A5, CPEB1, CSMD3, CYP46A1, DDX5,
DYNLL1, EID1, EIF4E, EIF4G3, ELOVL1, ESRRG, FAM76A, FBXO45, FLRT3, GATA6, GLCE, GPATCH2L, GRIN3B, GSPT1, H3-3B, HACD2, HDIP1, INSIG2, KBTBD2, KCNH5, KDR, KLF7, LACC1, LMO3, LYSET,
MAP3K12, MAP3K2, MAP3K4, MGLL, MID1IP1, MYT1, MYT1L, NKD1, NPTX1, NUAK1, NUP50, OTUB2, PAX5, PDE7A, PGRMC2, PHAF1, PLPP3, PPP3CB, PRKAR1A, PRP4K, PRRT2, PTEN, PXDNL, RAB11A, RAB35,
RAB6A, RAB8B, RCAN2, REEP5, ROCK2, SATB1, SCN10A, SMAD4, SPRY3, SSBP2, STEAP2, STK39, TAFA1, TCP11L2, TMCC1, TMEM178B, TMEM260, TRAF3, TTC9, USF2, USP44, VSNL1, WNK1, ZFP36L1

Score weaker than -0.2, or not scored (199):
FMNL3, BMPR2, FRYL, CAMK4, SLC25A51, LIN54, ARMC8, TIMP4, CPEB3, MRRF, SH2D4B, SPRED1, YBX1, ROBO2, ZNF638, SH2B2, EGFR, KPNA3, PIK3CA, FOXP2, ZNF74, LARP4B, CAMK1D, KLHDC8A, CFL2,
ABI2, RORB, ZFR, ONECUT2, ADGRL2, PIP5K1C, PPP1CB, ANO3, TIFAB, NRG2, ZNF354B, NCAM2, L3MBTL1, UBR1, LCOR, GRID1, IPMK, CHGA, CCDC88A, G3BP2, NFAT5, CPLX1, HNRNPC, FBXW2, CCDC148,
CHRDL1, CSRNP3, NFASC, EXT1, ATXN1, MSH6, ARFGEF1, ANK3, NOVA2, USP15, FIGN, LIMD2, DRAXIN, AAK1, GUCY1A2, AGO3, IKZF3, GPR75, OCRL, UCKL1, SFPQ, SGIP1, SOCS5, HAPSTR1, QTMAN,
GPATCH8, PALM2AKAP2, WNK3, YWHAH, NIPBL, ZBTB18, NSUN3, KCNJ3, ASB7, SMC1A, NFIA, GPC4, ARAP1, SHANK2, PRRC2C, FLNB, ATRN, SEMA7A, ZBTB20, SHOC2, DAB2IP, COLQ, CASR, CACUL1, CHST11,
GLYR1, SH3PXD2A, CHEK1, LMO4, CCER1, ZNF385D, TSPAN31, DCBLD2, CCDC171, GRIA1, RBFOX3, SLC12A6, RPRM, FUBP1, GMPPB, AKIRIN1, SH3GLB2, SLC35F1, SETD9, SLC12A2, ARHGEF39, KCNC2, KIF5C, KCND2, CDH7,
FZD4, AGO1, CHDH, ZNF106, NRG1, CREB5, NEXMIF, ZNF423, WEE1, GDI2, MRPS25, IRF2BPL, TGFBR2, KDM7A, DST, PPARGC1B, IRS1, CCDC180, VGLL4, PTPMT1, FAM216A, CLCN3, ETS2, RAB39B, VPS13B,
RP11-766F14.2, PRDM6, LRRC40, ATG14, DNAAF19, WWC1, CPM, TP73, EIF4G1, ORC4, SCOC, HELLS, NTPCR, GBX2, PLXNA1, SLC7A6OS, TENT4B, MMS19, PSTPIP1, CASD1, DYNC1LI2, RNF150, SNX2, RPP14, ATG12,
RYR3, ABL2, TTC14, MYO9A, ZNF654, B3GAT1, PPP1R10, HNRNPR, POU3F2, YTHDF2, TNPO2, OPCML, MFSD6, HS6ST3, CLK3, SLC40A1, LRP8, VTA1, SLITRK3, POU2F1, ZFHX3, ATP8A1, PPP1R12A, RP11-10A14.4
